Organism: Homo sapiens
Source: GenCC gene-disease validity submissions

Genes (1):
- PSMB8 (proteasome 20S subunit beta 8): supportive (autosomal recessive, Orphanet) PMID:21129723 PMID:21852578; strong (autosomal dominant, PanelApp Australia) PMID:21129723 PMID:21852578

Disease: proteosome-associated autoinflammatory syndrome
Identifier: MONDO:0009726
